Relations of Homo sapiens CRYBG2 in MSigDB transcription factor motif sets, through Pathway Commons

CRYBG2 has its expression controlled by ATP12A; GCM1; HNF1A; HNF4A; LEF1; MAZ; PPARA; TFCP2; VSX1.